Kinase: SGK1 (serum/glucocorticoid regulated kinase 1)
Species: Homo sapiens
Database: KEA3, PhosphoSitePlus 2021 library
Content: substrates from PhosphoSitePlus

Substrates (26):
- APBB1 (amyloid beta precursor protein binding family B member 1)
- CARHSP1 (calcium regulated heat stable protein 1)
- CDKN1B (cyclin dependent kinase inhibitor 1B)
- CREB1 (cAMP responsive element binding protein 1)
- FBXW7 (F-box and WD repeat domain containing 7)
- FOXO3 (forkhead box O3)
- HTT (huntingtin)
- IKBKB (inhibitor of nuclear factor kappa B kinase subunit beta)
- KMT2D (lysine methyltransferase 2D)
- MAP2K4 (mitogen-activated protein kinase kinase 4)
- MAPK1 (mitogen-activated protein kinase 1)
- MAPT (microtubule associated protein tau)
- MKNK1 (MAPK interacting serine/threonine kinase 1)
- NCSTN (nicastrin)
- NDRG1 (N-myc downstream regulated 1)
- NDRG2 (NDRG family member 2)
- NEDD4L (NEDD4 like E3 ubiquitin protein ligase)
- NFKBIA (NFKB inhibitor alpha)
- PIKFYVE (phosphoinositide kinase, FYVE-type zinc finger containing)
- RICTOR (RPTOR independent companion of MTOR complex 2)
- SGK1 (serum/glucocorticoid regulated kinase 1)
- SLC2A4 (solute carrier family 2 member 4)
- TBC1D4 (TBC1 domain family member 4)
- TSC2 (TSC complex subunit 2)
- WNK1 (WNK lysine deficient protein kinase 1)
- WNK4 (WNK lysine deficient protein kinase 4)
